Organism: Escherichia coli K-12
Source: Gene Ontology annotations
Aspect: biological process
Evidence codes: IBA biological aspect of ancestor; IDA direct assay; IEA electronic annotation; IGI genetic interaction; IMP mutant phenotype

Genes annotated directly (10):
- bidA (dethiobiotin synthetase BidA): involved in, IGI with UniProtKB:P13000 PMID:34597430; IEA; IBA
- bioA (adenosylmethionine-8-amino-7-oxononanoate aminotransferase): involved in, IDA PMID:1092681; IMP PMID:4563978; IMP PMID:4877129; IEA; 1 more
- bioB: involved in, IMP PMID:4921685; IEA; IBA
- bioC (malonyl-acyl carrier protein methyltransferase): acts upstream of or within, IMP PMID:4864413 | involved in, IEA
- bioD (dethiobiotin synthetase): involved in, IGI with bidA PMID:34597430; IDA PMID:4892372; IMP PMID:4921685; IEA; 1 more
- bioF (8-amino-7-oxononanoate synthase): involved in, IMP PMID:4921685; IEA; IBA
- bioH (pimeloyl-acyl carrier protein methyl ester esterase): acts upstream of or within, IMP PMID:20693992 | involved in, IDA PMID:11904168; IEA; IBA
- birA (DNA-binding transcriptional repressor/biotin-): acts upstream of or within, IMP PMID:6456358
- fabG (3-oxoacyl-): acts upstream of or within, IMP PMID:20693992
- fabI (enoyl-): involved in, IMP PMID:20693992; IEA

GO term: biotin biosynthetic process
The chemical reactions and pathways resulting in the formation of biotin, cis-tetrahydro-2-oxothieno(3,4-d)imidazoline-4-valeric acid.
Identifier: GO:0009102
Synonyms: biotin anabolism; biotin biosynthesis; biotin formation; biotin synthesis; vitamin B7 biosynthesis; vitamin B7 biosynthetic process
Parent terms: is a biotin metabolic process; is a water-soluble vitamin biosynthetic process; is a sulfur compound biosynthetic process; is a monocarboxylic acid biosynthetic process
